Organism: Drosophila melanogaster
Source: FlyEnrichr library KEGG 2019
Set type: genes taking part in a curated pathway

Genes (20):
Sec22 Vti1b Snap29 Syb Syx6 Syx1A Syx7 Vti1a Ykt6 Syx18 Bet1 Syx5 Gos28 Syx17 Sec20 Use1 Syx8 nSyb Syx16 Vamp7

Set: SNARE interactions in vesicular transport
